Gene list: Paris-Trousseau thrombocytopenia
Species: Homo sapiens
Database: Enrichr library Rare Diseases GeneRIF Gene Lists
Set type: genes associated with a disease
Resource: https://www.ncbi.nlm.nih.gov/gene/about-generif

Genes (22):
NTM, RUNX1, BSX, ACP1, PRKACG, TRPM7, ATM, ACTN1, OPCML, FLI1, ANKRD26, MYH10, ETS1, ACP5, NRGN, SDHD, PTPN22, JBS, JAK3, SRC, DIAPH1, PTPRJ
